Gene list: Intracranial Hypertension
Species: Homo sapiens
Database: Enrichr library Rare Diseases AutoRIF Gene Lists
Set type: genes associated with a disease
Resource: https://amp.pharm.mssm.edu/geneshot/

Genes (101):
- ABO (ABO, alpha 1-3-N-acetylgalactosaminyltransferase and alpha 1-3-galactosyltransferase)
- ACE (angiotensin I converting enzyme)
- AGA (aspartylglucosaminidase)
- AIP (AHR interacting HSP90 co-chaperone)
- ANG (angiogenin)
- APOE (apolipoprotein E)
- APP (amyloid beta precursor protein)
- AQP1 (aquaporin 1 (Colton blood group))
- AQP4 (aquaporin 4)
- ARC (activity regulated cytoskeleton associated protein)
- ASL (argininosuccinate lyase)
- AVP (arginine vasopressin)
- BAD (BCL2 associated agonist of cell death)
- BCR (BCR activator of RhoGEF and GTPase)
- BRAF (B-Raf proto-oncogene, serine/threonine kinase)
- C2 (complement C2)
- C5 (complement C5)
- C6 (complement C6)
- CA2 (carbonic anhydrase 2)
- CAD (carbamoyl-phosphate synthetase 2, aspartate transcarbamylase, and dihydroorotase)
- CASP3 (caspase 3)
- CAST (calpastatin)
- CCL2 (C-C motif chemokine ligand 2)
- CCS (copper chaperone for superoxide dismutase)
- CD34 (CD34 molecule)
- CD4 (CD4 molecule)
- CD68 (CD68 molecule)
- CEACAM5 (CEA cell adhesion molecule 5)
- COIL (coilin)
- CPM (carboxypeptidase M)
- CRCP (CGRP receptor component)
- CRP (C-reactive protein)
- CTNS (cystinosin, lysosomal cystine transporter)
- DBP (D-box binding PAR bZIP transcription factor)
- EBP (EBP cholestenol delta-isomerase)
- ECD (ecdysoneless cell cycle regulator)
- EGFR (epidermal growth factor receptor)
- F2 (coagulation factor II, thrombin)
- FES (FES proto-oncogene, tyrosine kinase)
- FGFR3 (fibroblast growth factor receptor 3)
- GAN (gigaxonin)
- GFAP (glial fibrillary acidic protein)
- HBA1 (hemoglobin subunit alpha 1)
- HIF1A (hypoxia inducible factor 1 subunit alpha)
- HMOX1 (heme oxygenase 1)
- HP (haptoglobin)
- IL10 (interleukin 10)
- IL17C (interleukin 17C)
- IL6 (interleukin 6)
- INHA (inhibin subunit alpha)
- KY (kyphoscoliosis peptidase)
- LARS1 (leucyl-tRNA synthetase 1)
- MAK (male germ cell associated kinase)
- MAL (mal, T cell differentiation protein (MAL blood group))
- MARCO (macrophage receptor with collagenous structure)
- MARS1 (methionyl-tRNA synthetase 1)
- MCC (MCC regulator of Wnt signaling pathway)
- MMD (monocyte to macrophage differentiation associated)
- MOG (myelin oligodendrocyte glycoprotein)
- MSC (musculin)
- MSN (moesin)
- MTHFR (methylenetetrahydrofolate reductase)
- MTOR (mechanistic target of rapamycin kinase)
- MVP (major vault protein)
- NMS (neuromedin S)
- NODAL (nodal growth differentiation factor)
- NSF (N-ethylmaleimide sensitive factor, vesicle fusing ATPase)
- NUCLEOLIN (nucleolin multifunctional protein)
- PALM (paralemmin)
- PKD1 (polycystin 1, transient receptor potential channel interacting)
- PKD2 (polycystin 2, transient receptor potential cation channel)
- PML (PML nuclear body scaffold)
- POLE (DNA polymerase epsilon, catalytic subunit)
- POLI (DNA polymerase iota)
- POMC (proopiomelanocortin)
- PRKN (parkin RBR E3 ubiquitin protein ligase)
- PRX (periaxin)
- PTGS2 (prostaglandin-endoperoxide synthase 2)
- PTS (6-pyruvoyltetrahydropterin synthase)
- REN (renin)
- RHO (rhodopsin)
- RPE (ribulose-5-phosphate-3-epimerase)
- S100B (S100 calcium binding protein B)
- SACS (sacsin molecular chaperone)
- SCD (stearoyl-CoA desaturase)
- SCT (secretin)
- SMS (spermine synthase)
- SRI (sorcin)
- STAM (signal transducing adaptor molecule)
- STAR (steroidogenic acute regulatory protein)
- TAT (tyrosine aminotransferase)
- TGFB1 (transforming growth factor beta 1)
- TLE5 (TLE family member 5, transcriptional modulator)
- TNF (tumor necrosis factor)
- TTPA (alpha tocopherol transfer protein)
- TTR (transthyretin)
- TWIST1 (twist family bHLH transcription factor 1)
- UBC (ubiquitin C)
- VEGFA (vascular endothelial growth factor A)
- VHL (von Hippel-Lindau tumor suppressor)
- VIP (vasoactive intestinal peptide)
